GO term: phosphatidylinositol 3-kinase complex, class III, type I
Species: Sus scrofa
Database: Gene Ontology annotations
Description: A class III phosphatidylinositol 3-kinase complex that is involved in autophagy. In budding yeast, this complex consists of Vps30p, Vps34p, Apg14p and Vps15p.
Identifier: GO:0034271
Synonyms: autophagy-specific phosphatidylinositol 3-kinase (PtdIns3K) complex
Parent terms: is a phosphatidylinositol 3-kinase complex, class III
Aspect: cellular component
Evidence codes: IBA biological aspect of ancestor

Genes annotated directly: part of, IBA (4):
- PIK3R4 (phosphoinositide-3-kinase regulatory subunit 4)
- PIK3C3 (phosphatidylinositol 3-kinase catalytic subunit type 3)
- BECN2 (beclin 2)
- BECN1 (beclin 1)
